Curated Gene Ontology annotations of one organism
Evidence codes: IDA direct assay; ISS sequence or structural similarity

negative regulation of chemokine activity (biological process, GO:1900137)
- L7MC74 (Evasin P672): involved in, IDA PMID:29487134

skeletal muscle satellite cell migration (biological process, GO:1902766)
- L7M516 (Putative ras log protein family member ac): involved in, ISS

wound healing, spreading of cells (biological process, GO:0044319)
- L7M516: involved in, ISS

C-C chemokine binding (molecular function, GO:0019957)
- L7M8Z8 (Evasin P467): enables, IDA PMID:28655871

chemokine binding (molecular function, GO:0019956)
- L7MC74: enables, IDA PMID:29487134

Organism: Rhipicephalus pulchellus
